Myelin-associated glycoprotein (MAG)
Therapeutic Target Database, clinical trial target

Gene: MAG
Synonyms: MAG
Class: Immunoglobulin
Function: Adhesion molecule in postnatal neural development that mediates sialic-acid dependent cell-cell interactions between neuronal and myelinating cells. Preferentially binds to alpha-2,3- linked sialic acid.

Drugs by highest clinical status
Phase 2: GSK249320
